Organism: Homo sapiens
Source: DSigDB
Evidence: kinase inhibitor profiling, Roche panel

Targets (6):
- KDR (kinase insert domain receptor): Ki 1.25893 nM
- FLT4 (fms related receptor tyrosine kinase 4): Ki 0.316228 nM
- KIT (KIT proto-oncogene, receptor tyrosine kinase): Ki 0.316228 nM
- FLT1 (fms related receptor tyrosine kinase 1): Ki 0.0501187 nM
- CSF1R (colony stimulating factor 1 receptor): Ki 0.630957 nM
- FLT3 (fms related receptor tyrosine kinase 3): Ki 0.398107 nM

Compound: CHEMBL272938
